virulence: normal
Nakaseomyces glabratus CBS 138, Candida Genome Database phenotype annotations

The ability to cause disease in another organism.

Genes whose perturbation gives this phenotype (12):
- TRP1 (phosphoribosylanthranilate isomerase TRP1): null, haploid, classical genetics PMID:20008535
- ACE2 (DNA-binding transcription factor ACE2): null, haploid, classical genetics PMID:16926418
- ERG20 (bifunctional (2E,6E)-farnesyl diphosphate synthase/dimethylallyltranstransferase): repressible, haploid, classical genetics PMID:21204938
- GDH2 (glutamate dehydrogenase (NAD(+))): null, haploid, classical genetics, human blood infection model PMID:38178569
- PDR1 (drug-responsive transcription factor PDR1): null, haploid, classical genetics, similar fungal burdens in kidney, liver and spleen PMID:19148266
- CHS3 (chitin synthase CHS3): null, haploid, classical genetics PMID:36633405
- SET6 (Set6p): null, haploid, classical genetics PMID:36108742
- SNF3 (glucose sensor): null, haploid, classical genetics PMID:36633405
- HOG1 (mitogen-activated protein kinase HOG1): null, haploid, classical genetics PMID:30112857
- HIS3 (imidazoleglycerol-phosphate dehydratase HIS3): null, haploid, classical genetics PMID:20008535
- IPI1 (Ipi1p): gain of function, haploid, classical genetics PMID:39863615
- CTA1 (catalase A): null, haploid, classical genetics PMID:18375620
